# BRACHYDACTYLY, TYPE A2

Organism: Homo sapiens
Source: DisGeNET, all sources
Class: Congenital Abnormality

Score 0.3 or more (4):
- GDF5 (growth differentiation factor 5)
- BMPR1B (bone morphogenetic protein receptor type 1B)
- BMP2 (bone morphogenetic protein 2)
- DMP1 (dentin matrix acidic phosphoprotein 1)

Score 0.1 to 0.3 (1):
- GDF5-AS1 (GDF5 antisense RNA 1)

Score below 0.1, mostly text-mined (1):
NOG

UMLS: C1832702
